Organism: Candida albicans SC5314
Source: Gene Ontology annotations
Aspect: biological process
Evidence codes: IEA electronic annotation

Genes annotated directly (1):
- DNM1 (dynamin-related GTPase): acts upstream of or within, IEA

GO term: establishment of mitochondrion localization, microtubule-mediated
The directed movement of the mitochondrion to a specific location, by a process involving microtubules.
Identifier: GO:0034643
Synonyms: establishment of mitochondrion localisation, microtubule-mediated; microtubule-mediated mitochondrion localization; mitochondrial localization, microtubule-mediated
Parent terms: is a microtubule-based movement; is a establishment of mitochondrion localization
